Organism: Mus musculus
Source: PathWhiz, Enrichment Map gene sets
Note: members projected from human orthologs

Genes (36):
Rpl19, Hars1, Rps10, Rps25, Rpl18a, Rps15a, Rps3, Rplp2, Rpl18, Rps21, Rps9, Rack1, Rpl26, Rpl23, Rpl11, Rpl39, Rpl13a, Rplp1, Rpl32, Rps5, Rpl37, Rpsa, Rps18, Rps14, Rpl4,
Rps4x, Rpl7, Rps26, Rpl22, Rps7, Rps11, Rpl17, Rpl24, Rps19, Rps16, Rps27

Pathway: Protein Synthesis: Histidine
Identifier: PW112929
